Gene list: EAF1
Species: Homo sapiens
Database: Harmonizome dataset Pathway Commons Protein-Protein Interactions
Description: ELL associated factor 1.  (NCBI Entrez Gene Database, 85403)
Link: http://www.ncbi.nlm.nih.gov/gene/85403
Set type: interacting protein
Association: protein-protein associations from low-throughput or high-throughput protein-protein interaction data
Measurement: association by data aggregation

Genes (101):
ACTL6A, ACTR5, ACTR6, AFF1, AFF4, APP, BEND7, BRD8, CASTOR3P, CCDC33, CCNC, CCNT1, CCNT2, CDK19, CDK8, CDK9, DMAP1, EAF2, ELAVL1, ELL, ELL2, ELL3, EPC1, EPC2, ERVK-19,
HNF4A, HOMER3, ING3, INO80, INO80B, INO80E, KAT5, MEAF6, MED1, MED10, MED11, MED12, MED13, MED13L, MED14, MED15, MED16, MED17, MED18, MED19, MED20, MED21, MED23, MED25, MED26,
MED27, MED28, MED29, MED31, MED4, MED6, MED7, MED8, MED9, MLLT1, MLLT3, MORF4L1, MORF4L2, MRGBP, PLSCR4, POLR2A, POLR2B, POLR2C, POLR2D, POLR2E, POLR2F, POLR2G, POLR2H, POLR2I, POLR2J,
POLR2K, POLR2L, PSME3, RUVBL1, RUVBL2, SRCAP, TAF1, TAF10, TAF11, TAF13, TAF15, TAF2, TAF3, TAF4, TAF4B, TAF5, TAF6, TAF7, TAF8, TAF9, TBP, TCF3, TFPT, VPS72, YEATS4,
ZNHIT1
